Organism: Caenorhabditis elegans
Source: WormEnrichr library Coexpression Predicted GO Biological Process 2018
Set type: genes predicted for the term from their co-expression with genes already linked to it

Genes (200):
shn-1, dgk-1, unc-16, unc-70, ace-2, egl-10, slo-1, qui-1, nkb-1, unc-104, cst-2, unc-53, trp-2, stn-1, nca-2, nsf-1, blmp-1, hda-4, cgef-1, unc-68, gpa-7, unc-7, tax-6, F21D12.3, ckr-2,
glr-1, hif-1, rpm-1, cab-1, tom-1, tbc-8, mrp-1, cccp-1, rbc-1, syg-1, unc-13, apa-2, sng-1, lad-2, pag-3, kin-2, acy-3, lin-59, tag-180, dlk-1, gap-1, unc-83, dyc-1, mec-1, mca-3,
eps-8, pkc-1, efn-2, gar-2, che-12, unc-36, ubc-17, unc-73, unc-77, unc-44, ceh-24, sma-9, ccb-1, tpa-1, glc-3, rrc-1, uig-1, syg-2, zoo-1, tmc-1, M03C11.1, unc-31, camt-1, frm-3, exc-5,
lin-2, soc-2, mgl-2, unc-18, atgp-1, ldb-1, acy-1, cca-1, unc-2, spc-1, unc-14, dre-1, abts-3, mapk-15, jac-1, rab-3, che-3, unc-32, dop-5, lrch-1, ptl-1, ceh-18, acy-2, aex-3, eat-6,
jnk-1, hlb-1, lgc-56, dop-2, madd-2, F43B10.1, lgc-39, unc-116, kin-1, cdka-1, pde-1, nlg-1, pac-1, unc-64, lrk-1, egl-30, cmk-1, nep-2, exc-7, slo-2, unc-82, cdk-14, F10E7.9, daf-5, rbf-1,
pde-4, ptp-3, gcy-22, par-1, unc-41, twk-39, egl-2, zfp-1, cha-1, kcc-2, cpna-5, fut-8, vab-19, B0198.3, zag-1, bug-1, sem-4, madd-4, gar-1, mig-6, dys-1, unc-43, plx-2, lron-14, ddr-1,
gpcp-1, jmjd-3.1, unc-33, jph-1, tln-1, unc-10, deb-1, zfh-2, pat-2, daf-19, ida-1, clip-1, tbc-16, unc-80, egl-19, trk-1, dep-1, apl-1, snf-1, egl-8, sup-37, rimb-1, gbb-1, mlk-1, magi-1,
olrn-1, unc-103, acr-8, marc-5, pdfr-1, kin-29, daf-37, gbb-2, unc-79, klc-2, vab-10, cfi-1, unc-58, ncx-4, lin-14, mgl-3, unc-9, tyra-3, tub-2, dyn-1, fmi-1, rig-6, plc-1, grk-2, gpb-1

Set: transport along microtubule (GO:0010970)
